MED15 (Homo sapiens): relations recorded in MSigDB transcription factor motif sets

MED15 has its expression controlled by CREB1; E4F1; ELF1; ELK1; JUN; SPI1; STAT1.